GO term: epinephrine biosynthetic process
Species: Danio rerio
Database: Gene Ontology annotations
Description: The chemical reactions and pathways resulting in the formation of epinephrine, a hormone produced by the medulla of the adrenal glands that increases heart activity, improves the power and prolongs the action of muscles, and increases the rate and depth of breathing. It is synthesized by the methylation of norepinephrine.
Identifier: GO:0042418
Synonyms: adrenaline biosynthesis; adrenaline biosynthetic process; epinephrine anabolism; epinephrine biosynthesis; epinephrine formation; epinephrine synthesis
Parent terms: is a epinephrine metabolic process; is a catecholamine biosynthetic process
Aspect: biological process
Evidence codes: IBA biological aspect of ancestor

Genes annotated directly (1):
- th2 (tyrosine hydroxylase 2): involved in, IBA
